# protein K33-linked deubiquitination

Organism: Xenopus laevis
Source: Gene Ontology annotations
Aspect: biological process
Evidence codes: ISS sequence or structural similarity

A protein deubiquitination process in which a K33-linked ubiquitin chain, i.e. a polymer of ubiquitin formed by linkages between lysine residues at position 33 of the ubiquitin monomers, is removed from a protein.

Genes annotated directly (3):
- zranb1.S (zinc finger RANBP2-type containing 1 S homeolog): acts upstream of or within, ISS
- zranb1.L (zinc finger RANBP2-type containing 1 L homeolog): acts upstream of or within, ISS
- yod1.L (YOD1 deubiquitinase L homeolog): acts upstream of or within, ISS

Identifier: GO:1990168
Parent terms: is a protein deubiquitination
